X-linked syndromic intellectual disability
Homo sapiens, GenCC gene-disease validity submissions

Identifier: MONDO:0020119

Genes (9):
- BRWD3 (bromodomain and WD repeat domain containing 3): definitive (x-linked, ClinGen) PMID:17668385 PMID:24462886
- CASK (calcium/calmodulin dependent serine protein kinase): definitive (x-linked, ClinGen) PMID:17287346 PMID:19165920
- DDX3X (DEAD-box helicase 3 X-linked): definitive (x-linked, ClinGen) PMID:26235985 PMID:27179789; definitive (x-linked, Illumina) PMID:23413191 PMID:26235985
- LAS1L (LAS1 like ribosome biogenesis factor): limited (x-linked, ClinGen) PMID:20647540 PMID:22083961
- NONO (non-POU domain containing octamer binding): definitive (x-linked, ClinGen) PMID:26571461 PMID:27329731
- RPL10 (ribosomal protein L10): definitive (x-linked, ClinGen) PMID:16940977 PMID:21567917
- STEEP1 (STING1 ER exit protein 1): limited (x-linked, Illumina) PMID:29374277 PMID:31822863
- USP9X (ubiquitin specific peptidase 9 X-linked): definitive (x-linked, ClinGen) PMID:19377476 PMID:23861879
- ZC4H2 (zinc finger C4H2-type containing): definitive (x-linked, ClinGen) PMID:23623388 PMID:26056227

Shown not to apply (1):
- RAB40AL (RAB40A like): refuted evidence (x-linked, ClinGen) PMID:22581972 PMID:30945278
